Long hallux
Homo sapiens, Human Phenotype Ontology gene annotations

Increased length of the big toe.

Identifier: HP:0001847
Synonyms: Increased length of the hallux; Large halluces; Long big toe; Long halluces
Parent terms: is a Abnormal hallux morphology; is a Long toe

Genes with this phenotype in their diseases (22):
- DPM1 (dolichyl-phosphate mannosyltransferase subunit 1, catalytic): DPM1-CDG (ORPHA:79322, occasional)
- PTH1R (parathyroid hormone 1 receptor): Eiken syndrome (OMIM:600002, 1/1)
- GNAI1 (G protein subunit alpha i1): neurodevelopmental disorder with hypotonia, impaired speech, and behavioral abnormalities (OMIM:619854, 5/24)
- FIBP (FGF1 intracellular binding protein): Tall stature-intellectual disability-renal anomalies syndrome (ORPHA:500095, occasional); tall stature-intellectual disability-renal anomalies syndrome (OMIM:617107)
- KAT6B (lysine acetyltransferase 6B): blepharophimosis - intellectual disability syndrome, SBBYS type (OMIM:603736, 10/19)
- KMT2A (lysine methyltransferase 2A): Wiedemann-Steiner syndrome (OMIM:605130, 3/11)
- FAM20C (FAM20C golgi associated secretory pathway kinase): lethal osteosclerotic bone dysplasia (OMIM:259775, occasional)
- KCNN3 (potassium calcium-activated channel subfamily N member 3): Zimmermann-Laband syndrome 3 (OMIM:618658, 1/3)
- NKX3-2 (NK3 homeobox 2): spondylo-megaepiphyseal-metaphyseal dysplasia (OMIM:613330, 1/3)
- GNE (glucosamine (UDP-N-acetyl)-2-epimerase/N-acetylmannosamine kinase): sialuria (OMIM:269921); Sialuria (ORPHA:3166, very frequent)
- ZNF668 (zinc finger protein 668): neurodevelopmental disorder with poor growth, large ears, and dysmorphic facies (OMIM:620194, 3/3)
- SOX5 (SRY-box transcription factor 5): Lamb-Shaffer syndrome (OMIM:616803, occasional)
- NPR2 (natriuretic peptide receptor 2): acromesomelic dysplasia 1, Maroteaux type (OMIM:602875); tall stature-scoliosis-macrodactyly of the great toes syndrome (OMIM:615923, 1/1)
- FLI1 (Fli-1 proto-oncogene, ETS transcription factor): Jacobsen syndrome (ORPHA:2308, frequent)
- POLR3GL (RNA polymerase III subunit GL): short stature, oligodontia, dysmorphic facies, and motor delay (OMIM:619234, 2/3)
- SCARF2 (scavenger receptor class F member 2): van den Ende-Gupta syndrome (OMIM:600920, 3/3)
- SMS (spermine synthase): intellectual developmental disorder, X-linked, syndromic, Snyder-Robinson type (OMIM:309583, 2/2)
- PRKAR1A (protein kinase cAMP-dependent type I regulatory subunit alpha): Acrodysostosis 1 with or without hormone resistance (OMIM:101800)
- ZEB2 (zinc finger E-box binding homeobox 2): Mowat-Wilson syndrome due to monosomy 2q22 (ORPHA:261537, occasional); Mowat-Wilson syndrome due to a ZEB2 point mutation (ORPHA:261552, occasional)
- KCNH1 (potassium voltage-gated channel subfamily H member 1): Temple-Baraitser syndrome (OMIM:611816, 6/6); Temple-Baraitser syndrome (ORPHA:420561, frequent)
- NPR3 (natriuretic peptide receptor 3): Boudin-Mortier syndrome (OMIM:619543, 2/4)
- TRAF7 (TNF receptor associated factor 7): cardiac, facial, and digital anomalies with developmental delay (OMIM:618164, 4/42)
